Organism: Homo sapiens
Source: miEAA, miRTarBase mature

microRNAs (2):
- hsa-miR-193b-3p
- hsa-miR-744-5p

microRNA set: LIN37
